Organism: Gallus gallus
Source: Gene Ontology annotations
Aspect: biological process
Evidence codes: IBA biological aspect of ancestor; IEA electronic annotation

Genes annotated directly (5):
- CHAMP1 (chromosome alignment maintaining phosphoprotein 1): involved in, IEA
- KNL1: involved in, IEA; IBA
- MTBP (MDM2 binding protein): involved in, IBA
- SPDL1 (spindle apparatus coiled-coil protein 1): involved in, IEA; IBA
- ZWILCH: involved in, IBA; IEA

Further genes annotated to more specific terms (2):
- KNTC1
- RCC2 (regulator of chromosome condensation 2)

GO term: protein localization to kinetochore
Any process in which a protein is transported to, or maintained at, the kinetochore.
Identifier: GO:0034501
Synonyms: protein localisation to kinetochore
Parent terms: is a protein localization to chromosome, centromeric region; is a protein localization to condensed chromosome
Child terms with annotated genes: chromosome passenger complex localization to kinetochore (1); protein localization to kinetochore involved in kinetochore assembly (1)
